Gene list: BIOCARTA_BARD1_PATHWAY
Species: Homo sapiens
Database: MSigDB 2026.2.Hs, BioCarta pathways
Description: BRCA1-dependent Ub-ligase activity

Members (8):
BARD1 BRCA1 FANCA FANCC FANCD2 FANCE FANCF FANCG
